Organism: Homo sapiens
Source: GenCC gene-disease validity submissions

Genes (1):
- MAPK8 (mitogen-activated protein kinase 8): moderate (autosomal dominant, PanelApp Australia) PMID:31784499

Disease: hereditary skin disorder
Identifier: MONDO:0100118
